# BIOCARTA_CELLCYCLE_PATHWAY

Organism: Homo sapiens
Source: MSigDB 2026.2.Hs, BioCarta pathways

Cyclins and Cell Cycle Regulation. The cell cycle is regulated by the interplay of many molecules. Key among these are the cyclins which are expressed and then degraded in a concerted fashion to drive the stages of the cell cycle. Cyclins combine with cyclin dependent kinases (cdks) to form activated kinases that phosphorylate targets leading to cell cycle regulation. A breakdown in the regulation of this cycle can lead to out of control growth and contribute to tumor formation. Defects in many of the molecules that regulate the cell cycle have been implicated in cancer. Key among these are p53, the cdk inhibitors (p15, p16, p18, p19, p21, p27), and Rb, all of which act to keep the cell cycle from progressing until all repairs to damaged DNA have been completed.

Members (23):
CDK6 CDKN1B CDKN1A RBL1 CDKN2D CDKN2C E2F1 CCNE1 RB1 CDK7 CDKN2A CDKN2B CDK1 CCND1 CCND2 CDK2 CDK4 CDC25A CCNH CCNB1 CCND3 CCNA1 TFDP1
